Disease: mantle cell lymphoma
Species: Mus musculus
Database: Alliance of Genome Resources disease annotations
Description: A B-cell lymphocytic neoplasm due to CD5 positive antigen-naive pregerminal center B-cell within the mantle zone that surrounds normal germinal center follicles.
Identifier: DOID:0050746
Synonyms: Centrocytic Small-Cell Lymphoma; centrocytic small-cell lymphomas; Diffuse Lymphocytic Lymphoma, Poorly Differentiated; Lymphoma, Lymphocytic, Diffuse, Intermediate Differentiated; Lymphoma, Lymphocytic, Intermediate; Mantle-Cell Lymphomas
Parent terms: is a B-cell lymphoma
Evidence codes: IEA electronic annotation; TAS traceable author statement

Associated genes (7):
- Pramel13 (PRAME like 13): marker via orthology, IEA based on PRAME (Hsa)
- Ccnd1 (cyclin D1): marker via orthology, IEA based on CCND1 (Hsa)
- Cd79b (CD79B antigen): marker via orthology, IEA based on CD79B (Hsa)
- Ccdc50 (coiled-coil domain containing 50): implicated via orthology, IEA based on CCDC50 (Hsa)
- Btk (Bruton agammaglobulinemia tyrosine kinase): implicated via orthology, IEA based on BTK (Hsa)
- Tnfrsf10b (tumor necrosis factor receptor superfamily, member 10b): implicated via orthology, IEA based on TNFRSF10A (Hsa)
- Ccnd2 (cyclin D2): implicated, TAS (Gt(ROSA)26Sor<tm1(Ccnd2)Goos>) PMID:34406363
